# PMC7825356-8844261.f3.docx-42-FGFR3 FGFR3

Organism: Homo sapiens
Source: Enrichr library Rummagene kinases
Set type: gene sets mined from supplementary tables of open-access papers
Resource: https://rummagene.com/

Genes (63):
ACAD9, ACP5, AGO1, AGXT, ALPG, ALPI, ALPP, ARHGAP26, ARHGEF19, BMP7, BRME1, CALHM3, CEACAM1, CEACAM5, CEACAM6, CEACAM7, CHD6, CLDN6, CLIC6, CSNK1G3, DENND1C, DNAH11, DPF1, EIF2AK2, ELAPOR1,
EMC8, ESR1, FCN1, FCN2, GRB10, HLA-DOA, KCTD14, KLHL27, KPNA1, LANCL1, LURAP1, MMP8, NAA60, P3H1, PLEKHG3, PSG1, PSG3, PSG4, PSG6, PSG7, PSG8, PSG9, RAB8A, RFC2, RGS19,
SCAMP5, SHC1, SLC16A4, SLC8A1, SLC9A9, STARD5, STIM1, SUPT16H, TRIM33, TSPAN9, UCK2, WLS, ZC3H7B

Study: PMC7825356
